# Diminished tissue fumarylacetoacetate hydrolase activity

Organism: Homo sapiens
Source: Human Phenotype Ontology gene annotations

Concentration or activity of fumarylacetoacetate hydrolase (FAH; EC 3.7.1.2) below the lower limit of normal. This enzyme can be measured in multiple tissues including leukocytes and cultured fibroblasts.

Genes with this phenotype in their diseases (1):
- FAH (fumarylacetoacetate hydrolase): tyrosinemia type I (OMIM:276700, 9/9)

Identifier: HP:6000827
Parent terms: is a Abnormal tissue enzyme concentration or activity
